# pyrimidin-2-one beta-ribofuranoside

Organism: Homo sapiens
Source: Harmonizome dataset CTD Gene-Chemical Interactions
Set type: chemical
Association: gene-chemical associations by manual literature curation
Measurement: association by literature curation

Genes (21):
CASP9 APOBEC3B BCL2 MBD3 H2AX CASP8 CASP3 CDK2 RB1 MBD2 HSP90AA1 EIF2AK2 CDKN1A MAPK1 CREB1 MECP2 CCND1 TP53 MAPK3 PARP1 BAX

Link: http://ctdbase.org/detail.go?type=chem&acc=C009131
